Nitric Oxide Signaling Pathway
Homo sapiens, SMPDB, Enrichment Map gene sets

Identifier: SMP0108236

Genes (8):
NOS1, PRKACB, PRKCA, CALM3, PPP3CA, GRIN1, GRIN2A, DLG4
